Organism: Homo sapiens
Source: Gene Ontology annotations
Aspect: biological process
Evidence codes: IBA biological aspect of ancestor; IEA electronic annotation; ISS sequence or structural similarity

Genes annotated directly (6):
- ARHGAP35 (Rho GTPase activating protein 35): involved in, ISS; IEA
- PTEN (phosphatase and tensin homolog): involved in, ISS PMID:16675393
- B4GALT5 (beta-1,4-galactosyltransferase 5): involved in, ISS; IEA
- B4GALT6 (beta-1,4-galactosyltransferase 6): involved in, ISS; IEA
- SPAST (spastin): involved in, IBA
- PRKCA (protein kinase C alpha): involved in, IEA

Further genes annotated to more specific terms (16):
- PAFAH1B1 (platelet activating factor acetylhydrolase 1b regulatory subunit 1)
- GLI2 (GLI family zinc finger 2)
- PHOX2B (paired like homeobox 2B)
- DRAXIN (dorsal inhibitory axon guidance protein)
- EPHB1 (EPH receptor B1)
- SZT2 (SZT2 subunit of KICSTOR complex)
- CHRNB2 (cholinergic receptor nicotinic beta 2 subunit)
- KIFBP (kinesin family binding protein)
- NFIB (nuclear factor I B)
- SLIT2 (slit guidance ligand 2)
- TSKU (tsukushi, small leucine rich proteoglycan)
- C12orf57 (chromosome 12 open reading frame 57)
- SPTBN4 (spectrin beta, non-erythrocytic 4)
- MYCBP2 (MYC binding protein 2)
- EPHA4 (EPH receptor A4)
- SCN1B (sodium voltage-gated channel beta subunit 1)

GO term: central nervous system neuron axonogenesis
Generation of a long process from a neuron whose cell body resides in the central nervous system. The process carries efferent (outgoing) action potentials from the cell body towards target cells.
Identifier: GO:0021955
Parent terms: is a axonogenesis; part of central nervous system neuron development
Child terms with annotated genes: central nervous system projection neuron axonogenesis (15); efferent axon development in a lateral line nerve (1)
